Organism: Mus musculus
Source: miEAA, miRWalk GO mature

microRNAs (35):
- mmu-let-7b-5p
- mmu-miR-101a-3p
- mmu-miR-101b-3p
- mmu-miR-10b-5p
- mmu-miR-124-3p
- mmu-miR-130a-3p
- mmu-mir-132
- mmu-miR-132-3p
- mmu-miR-135a-5p
- mmu-miR-136-5p
- mmu-miR-140-5p
- mmu-miR-149-5p
- mmu-miR-15a-5p
- mmu-miR-16-5p
- mmu-miR-17-5p
- mmu-miR-181a-5p
- mmu-miR-196a-5p
- mmu-miR-19a-3p
- mmu-miR-20a-5p
- mmu-miR-223-3p
- mmu-miR-24-3p
- mmu-miR-26a-5p
- mmu-miR-27b-3p
- mmu-miR-297a-5p
- mmu-miR-301b-3p
- mmu-miR-30e-5p
- mmu-miR-324-3p
- mmu-miR-340-5p
- mmu-miR-34b-5p
- mmu-miR-362-5p
- mmu-miR-425-5p
- mmu-miR-451a
- mmu-miR-541-5p
- mmu-miR-7b-5p
- mmu-miR-9-5p

microRNA set: GO0008344 adult locomotory behavior
